Organism: Schizosaccharomyces pombe
Source: PomBase single-locus phenotype annotations

Genes whose perturbation gives this phenotype (3):
- mid2 (septin ring organizing protein): mid2-PHdelta (partial_amino_acid_deletion, Not assayed or wild type, microscopy) PMID:12654901
- rho1 (Rho family GTPase Rho1): rho1-C199S (amino_acid_mutation, Overexpression, microscopy) PMID:9491802
- spn4 (septin Spn4): spn4delta (deletion, cell growth assay) PMID:12668659; spn4delta (deletion, microscopy) PMID:12654901

Phenotype: abolished protein localization to medial cortex, with protein mislocalized to cytoplasm, during vegetative growth
A cell phenotype observed in the vegetative growth phase of the life cycle in which the localization of a protein to the medial cortex is abolished, and the protein is present in the cytoplasm instead.
Identifier: FYPO:0007027
Synonyms: abolished protein localisation to medial cortex, with protein mislocalised to cytoplasm, during vegetative growth; abolished protein localization to medial ring, with protein mislocalized to cytoplasm, during vegetative growth; protein localization to medial cortex abolished, with protein mislocalized to cytoplasm, during vegetative growth
Parent terms: is a protein mislocalized to cytoplasm during vegetative growth; is a abolished protein localization to medial cortex during vegetative growth
